TEX9
Homo sapiens, miEAA, NPInter mature

microRNAs (6):
hsa-miR-10b-3p, hsa-miR-1264, hsa-miR-33a-3p, hsa-miR-4282, hsa-miR-4307, hsa-miR-586
